Organism: Danio rerio
Source: Gene Ontology annotations
Aspect: biological process
Evidence codes: IBA biological aspect of ancestor

Genes annotated directly (3):
- pdk1 (pyruvate dehydrogenase kinase, isozyme 1): involved in, IBA
- pdk3a (pyruvate dehydrogenase kinase, isozyme 3a): involved in, IBA
- bckdk (branched chain keto acid dehydrogenase kinase): involved in, IBA

GO term: regulation of pyruvate decarboxylation to acetyl-CoA
Any process that modulates the frequency, rate or extent of the chemical reactions and pathways resulting in the formation of acetyl-CoA from pyruvate. In most organisms, this pathway links glycolysis to the TCA cycle, by a series of three reactions carried out by a multisubunit complex called the 'pyruvate dehydrogenase complex', even though pyruvate dehydrogenase activity describes only one of those reactions.
Identifier: GO:0010510
Synonyms: regulation of acetyl-CoA biosynthetic process from pyruvate
Parent terms: is a regulation of acyl-CoA biosynthetic process
Regulates: regulates pyruvate decarboxylation to acetyl-CoA
